# phosphatase inhibitor activity

Organism: Caenorhabditis elegans
Source: Gene Ontology annotations
Aspect: molecular function
Evidence codes: IBA biological aspect of ancestor; NAS non-traceable author statement

Binds to and stops, prevents or reduces the activity of a phosphatase.

Genes annotated directly (1):
- uri-1 (Unconventional prefoldin RPB5 interactor): enables, IBA

Complexes and other annotated entities (1):
- arr-1-mpz-1-daf-18 complex: enables, NAS PMID:20207731

Further genes annotated to more specific terms (9):
C07H6.2, ensa-1, F46H5.2, F55C10.5, K10H10.7, rcan-1, sut-6, szy-2, ZK945.8

Identifier: GO:0019212
Parent terms: is a enzyme inhibitor activity; is a phosphatase regulator activity
Child terms with annotated genes: protein phosphatase inhibitor activity (9)
